Disease: immunodeficiency 27A
Species: Homo sapiens
Database: Rat Genome Database disease ontology annotations
Description: A primary immunodeficiency disease characterized by high circulating levels of IFNG, failure of cellular responses to IFNG, and early and often fatal mycobacterial infections that has material basis in homozygous or compound heterozygous mutation in the IFNGR1 gene on chromosome 6q23.3.
Identifier: DOID:0111955
Synonyms: autosomal recessive mendelian susceptibility to mycobacterial diseases due to partial IFNgammaR1 deficiency; autosomal recessive mendelian susceptibility to mycobacterial diseases due to partial interferon gamma receptor 1 deficiency; autosomal recessive MSMD due to partial IFNgammaR1 deficiency; autosomal recessive MSMD due to partial interferon gamma receptor 1 deficiency; IFNGR1 DEFICIENCY, AUTOSOMAL RECESSIVE; IMD27A
Parent terms: is a autosomal recessive disease; is a primary immunodeficiency disease; is a Nontuberculous Mycobacterium Infections
Evidence codes: IAGP association of genotype and phenotype

Genes annotated directly (3):
- IFNGR1 (interferon gamma receptor 1): IAGP from ClinVar; IAGP from OMIM; IAGP from ClinVar PMID:10192386; 7 more
- IFNGR2 (interferon gamma receptor 2): IAGP from ClinVar PMID:28492532
- IL12RB1 (interleukin 12 receptor subunit beta 1): IAGP from ClinVar PMID:25741868
